Set: Norovirus Hu/GII.4/Guangzhou/GZ2010-L91/CHN/2011 full_polyprotein 1..1699
Species: Homo sapiens
Database: Enrichr library Virus-Host PPI P-HIPSTer 2020
Set type: human proteins that interact, or are predicted to interact, with a virus or viral protein
Resource: http://phipster.org/

Genes (52):
SFN, FASLG, GSK3B, YWHAG, EP300, TRAF2, TAP2, GRB2, ESR1, APP, ABL1, PLEC, VCP, SQSTM1, EZR, TERF2, CALR, FN1, HSP90AB1, CTNNB1, HSP90AA1, TP53, YWHAQ, CD8A, SRPK2,
LILRB1, PFAS, CSNK2A1, YWHAH, STAT3, SRC, CBX5, YWHAE, YWHAB, BRCA1, VARS1, MSN, NPM1, TK1, YWHAZ, VCAM1, CUL1, EVL, BAG3, STAT1, DIAPH1, ATM, CUL3, TRIB3, CDK2,
SUMO2, TERF1
